Set: piece
Species: Homo sapiens
Database: Harmonizome dataset GeneRIF Biological Term Annotations
Set type: biological term
Association: gene-biological term associations from literature-supported statements describing functions of genes
Measurement: association by literature curation

Genes (14):
IL17A, TPH2, ROPN1, TEKT1, HBB, FAS, PPARG, GAPDHS, GNAT3, SLC25A31, EWSR1, DDIT3, SPATC1, CABYR
